Organism: Homo sapiens
Source: Harmonizome dataset Heiser et al., PNAS, 2011 Cell Line Gene Expression Profiles (part 1 of 2)
Set type: cell line
Association: gene-cell line associations by differential expression of gene across cell lines
Measurement: gene expression by microarray

High expression (2552):
CHST9, CHST4, ART3, MARCO, SPATA12, WIF1, CLUL1, MPHOSPH10, IGSF1, PTH2R, IL19, DSC1, RASGRP3, CLEC4F, SV2B, GPR12, GJE1, VAX2, TTYH1, GABRP, GRAP2, KCNH8, SLC28A1, SLC34A2, SLC66A2,
KRT40, RHOJ, EPHB1, DCHS2, BMP6, B3GNT2, KRT75, NUDT19, CR2, HCST, ZNF792, PHKG1, PSMC4, PPP1R1A, AKT2, CD207, ANKRD27, ADAM32, CEP68, PLEKHG1, RGS9BP, ATP13A5, PCDHB15, KIT, AGT,
CALCA, TLR1, TLR5, SLC12A1, ITPRID1, PSME4, OBP2B, OBP2A, STON1, CNGA1, FAM107A, HSPA6, FMO2, HEY2, VGLL4, GK5, FILIP1, COX5B, DHDH, NDRG2, ZNF780B, USP54, CALCB, POLR2I, PAIP2B,
COX5A, ISLR, CAMSAP1, RGS10, BSPRY, PROM1, ZNF507, SPAST, KRT83, CAMKV, MMP7, PPP4R3B, FBL, RNF13, NWD1, CXADR, SERAC1, HDAC5, NACA, ZSWIM4, CRYAB, SOX4, CLDN8, SLC35F1, AFDN,
LPIN1, KCNAB1, ASB3, MAP3K10, RPL31, SH3BP2, ENC1, RASA2, RPL15, LRP3, ZNF536, FUT2, GFRA3, USF2, MCL1, RHPN2, RASAL2, PPM1H, RCAN2, PIK3AP1, GRAMD1A, CRTC3, HEBP2, WDR48, RTKN,
YEATS2, CNP, TMEM183A, LRFN3, ATP1B3, DAP3, TM4SF4, CSF1, UGP2, GPT, GLIPR1L2, ZNF391, TBP, TMEM50A, ZNF567, ADD2, THEM4, RASD2, UPB1, CCL28, GRHL3, TIA1, SFT2D2, COX7A2L, ATXN7L3,
YPEL2, RNF44, UBE2E1, MAPKAPK2, ABCD2, SEMA4B, KRTAP5-2, RPS16, ARHGAP30, SH3PXD2B, NR6A1, RAB25, ID4, SCAP, GTF3C4, ITPR2, MAP2K5, MRPL30, ZNF670, ZNF750, UBE2Q2, SAMD4B, YPEL1, CNOT10, EML4,
LYNX1, NPR3, TFDP2, SUSD6, TMEM187, ZFAND6, QARS, RPS27A, ANP32E, SURF1, RPL22L1, RPS26, RBM15B, TFCP2L1, BTK, AP3S2, RHOV, MECR, COMMD1, CNKSR3, RNF130, IRF2BP2, RPL14, PEX13, PAPOLG,
RPL7A, UBE2E2, FZD8, CAPNS1, NKIRAS2, FBXO11, PRKN, EIF4B, UQCRH, MRPS9, TP53BP2, PNPT1, ATF3, GYG1, LRPPRC, RPLP1, EIF3K, PDCD5, SQLE, PCBP1, RFX5, AGPAT2, USP20, IGFBPL1, COMMD2,
LCN2, KRT23, MRPS21, TMEM63A, RPL29, TMEM181, SERPINB12, KCNN2, LEFTY2, CCDC88C, UCK2, ARRDC2, CRIPT, NCK1, SUPT5H, ARIH2, EFNA1, SBF2, QRICH1, FNBP1, PLD3, APPL1, KLHL24, ACTR1B, PTPRK,
LAMP2, TMUB2, ZNF780A, NRG2, SEMA4D, PARP16, ZNF790, CRISPLD1, FGFBP1, HORMAD1, LSM14A, FAHD2B, PAQR6, RPSA, HECA, WBP1, SLC25A25, CD2AP, ACAT2, THOC3, LYN, MRPL19, RBM41, ZNF117, RNF7,
PRKAR2A, ZXDC, TSLIG3C, WASF2, CEP70, MTHFD2, LIPT1, WTAP, MYOZ1, EEF1B2, ZRANB1, PPP3R1, NOTCH2, ELF3, RPL9, PODXL, KLHL12, SLC2A11, RPL27, MTFR1, TIMM50, TATDN1, FAHD2A, PDXK, PPP1R9A,
TM4SF1, RNF122, IMP3, LRRC8B, EFNA5, RPL13, TLR6, PPIL4, DGAT2, FBXO27, ADAM15, HMGCS1, RCAN1, PCDHB16, YY1AP1, MITD1, F11R, RRAGD, TTF1, GNAL, MDH1, AMOT, FAM50B, KLF15, EN1,
MAGI1, GPATCH1, AKT3, HOMER2, FRMPD3, SAMHD1, TAF4B, INSR, SURF6, ACVR2B, ARL4C, IQGAP3, TDRKH, PCCB, JPH3, SCNM1, FES, MPST, SHKBP1, ILF2, RASL11B, CCNY, DGUOK, PIK3CB, RPL12,
KLC4, TPRKB, GPR55, RPS12, ZSCAN2, RPLP0, DYRK3, TRIM43, MRPL15, APOBEC3B, PPCDC, TNFRSF11A, MUC20, NHSL1, ADCYAP1, ZNF181, PRG2, COP1, KRTCAP2, SOX9, CLK2P1, UBAC1, ZNF565, COX6B1, MLXIP,
PELI1, KLHL23, ANXA11, USP19, PRKD3, DBR1, MGAT5, NR1D2, NECTIN4, SFRP1, ZNF146, CHRNA5, BMP8A, REV3L, CGN, LSR, SINHCAF, GGA1, CEBPG, SIN3A, BTC, KLF11, PLS1, OPRK1, SF3B4,
MRAS, CCT4, ABCA4, FOLR1, MTIF2, AFTPH, ARHGAP28, MYC, RPS15A, HDHD3, ABI1, MED29, PCGF1, RB1CC1, REL, FUBP1, DLX6, QPCT, FCGR2A, KCNQ4, CHKA, BOC, REV1, L3MBTL4, SCARB1,
RPLP2, BMP8B, IREB2, STRN, RPS8, ZNF609, G6PC3, IDH2, ZNF76, MSTO1, HOOK1, HCFC1, ZNF592, TATDN3, MED22, ARL8A, YTHDF2, CTNNB1, FDPS, XPO1, SYT15, HDGF, ALKBH2, CLK2, SMPDL3B,
PLSCR1, PLAAT1, GPI, USP34, ZNF440, CD82, RPL9P7, GPNMB, DSC2, PGM2, BID, STIL, CDC42EP1, STAG1, TMEM123, PPM1B, RPL41, FOXC1, GABRG3, TLE1, TMEM71, ING4, PODXL2, HS6ST1, TUT7,
RPL35, DSG2, ZNF454, DNAH11, TMEM130, ZNF529, RORA, TXNRD3, TMCO4, ARHGEF10L, SNUPN, PLEKHH2, MAP4K3, CYP2G1P, MRPS12, RTN4, SMARCC1, RAMAC, RENBP, ZNF516, TBC1D1, RPL36, RPS17, LRFN1, POU6F1,
CMTM7, DUSP8, PTBP2, TTC9, LITAF, CYP51A1, VRK2, SURF2, MFGE8, RBM42, VDAC3, ATR, CD276, RNF125, RNF187, WDR6, SNAP91, TXNDC9, ZNF695, GPRASP3, IGF2BP3, AQP4, RPL36A, GARRE1, PTMA,
AHCYL1, FANCL, CAPN6, AGTPBP1, SLC25A23, GPR108, MSH2, PHF10, DBN1, ISG20L2, PDE3B, PGGHG, ADAM28, PLSCR2, RALGDS, OAZ2, CNOT8, BEX2, SLC30A8, TF, SLCO5A1, TAFA4, BIN2, LPL, MOGAT2,
PROKR2, DDX43, PCDH11X, PCDH11Y, DOK5, RHCG, ROPN1B, GABRA5, BARX1, TWF2, TACR1, RGMA, SLC26A9, CNNM3, UBL7, FGF9, HAPLN3, VPS54, RIMS3, ARHGAP29, MATR3, CCDC102B, RAB43, NEFM, HIP1R,
GMPS, PCDHB10, HSD11B1L, BCL11A, RPL3, HSD17B7, YES1, SNAPC4, ULK3, MAN1B1, AKAP1, MYO5B, RPL27A, ZCWPW2, NIPSNAP3B, ZFR, DAPK1, ZBTB47, CARD9, NSMCE2, TLNRD1, BARX2, CHMP4C, RNF138, PCDHA3,
GBP5, RPL32P3, NCKIPSD, NFIX, NSUN4, RCAN3, WWTR1, B4GALT2, CHI3L1, GPATCH8, ZNF571, TCF7L2, RYK, PBX2, NCK2, SYTL3, CA11, CCDC138, OLIG1, ATG4A, SOSTDC1, PAF1, RIT1, ZNF273, SELENON,
SERF1A, SDCBP, UQCRC1, DHCR7, ZNF492, ZNF560, KCTD15, ZBTB44, ROPN1, OLFM2, TACSTD2, HK2, ZNF568, PNO1, OSBPL9, CDC42EP4, ACTR2, STOX1, GUCY1A1, MBTD1, FZD9, ZNF345, USP46, ARID1B, TAGLN2,
ZDHHC18, SERBP1, RARB, COL18A1, HTRA2, PYCR1, PLCH1, RGR, PDK1, VPS72, MGST3, ZNF420, ASB6, ARL15, HAX1, RDH10, IGSF9, FBXO41, UBQLN4, APOL6, MESP1, CD14, ZNF566, SATB1, RPS10,
DCUN1D1, PDZRN3, ZNF599, EFNA4, PTGES3, PDZK1IP1, FOXK1, DTX2, ABCD3, SLC44A2, CTBP2, YIPF2, TBX19, STK38, ACTN4, HMG20A, TBL1XR1, OCIAD2, ATF1, RANBP17, MACO1, THBS2, APOBEC3A, TGFA, GMEB1,
SREBF2, DYRK1B, RHOQ, TMCC2, RAB6B, SRRM1, RPL35A, TMT1A, FAM76A, ACSL3, PSMD10, PRICKLE1, ANP32A, ALDH7A1, APH1A, REPS1, PHGDH, DIPK1B, THSD7B, EIF1, RFC1, LYPLA1, ALG3, TMEM177, FNTA,
CACNB2, NFYC, EFNA3, OAT, SLC71A1, E2F5, TOMM20, DNAH14, HTR6, KLF3, BANP, RAB1A, KCNJ4, PUS7, COX6A1, FRAT2, RPL5, ZNF30, ZNF573, VPS37B, NR2C2, SETD2, IL17RD, SYF2, OGDHL,
POLDIP3, FAM131C, WDR88, ZNF638, SUZ12, CNN3, RPS26P10, TBCB, SLAIN1, SEMA4F, PRUNE1, ZNF383, GTF2B, TRIM59, PRPF38A, ZNF532, ACTR6, SDS, CYP1B1, RASL11A, CKMT1B, KIAA1143, ATP6V1E2, NBPF14, GTF3C5,
MORF4, PDCD2L, NMB, ZNF669, JUND, ZMYND19, SMAD4, PLCG2, PRPF3, GPR132, BCLAF1, RFX3, SASS6, GPR161, NCOA4, ZNF461, NMNAT3, MELTF, PML, IKZF1, PIK3R4, HOXC12, SDC1, TMEM182, SULT1B1,
ZNF639, FIGLA, RPS14, PRSS27, TNFRSF21, DNAJC19, SLC20A2, SIPA1L3, STX12, MXI1, DLGAP1, ZNF585B, HIGD2A, GOLPH3L, BPNT1, RPS21, RASGRP1, LGR4, LPO, PROX1, EHF, ZNF627, USF3, HES4, IHO1,
NBPF10, NFIB, CEBPZ, LRP4, ASPNAT, PPA1, NET1, RBMX, TBC1D22B, SH3GL3, PPP1R8, THADA, CLK3, IL17RC, E2F2, SIRT2, LIN9, APBB3, ETV3, ATF6, H3-3A, TRIP4, FEM1B, RAB40B, PIP5K1A,
BACH2, FMO6P, CNTN1, TCEA1, PREPL, ITGA9, MAP2, ACTR3B, RBM8A, SFI1, ADGRF1, DCLK2, PLSCR4, TTLL4, COBL, TSN, OTUD7B, DDX18, CLDN16, LRAT, ETV6, SERPINA3, MFN1, ZNF527, FOXN2,
ST6GALNAC6, TSNARE1, ZNF260, JUN, PDE9A, TRIM4, ACSL1, STAMBP, FLVCR1, DEUP1, FNDC1, EPB41, ALPL, PI15, ATP13A4, KATNA1, RNF10, MGA, NDUFB5, MSH6, OCA2, NDUFB9, LCE1D, WNT5B, CNNM4,
SLFN11, DACH2, EFL1, PEPD, MAPKAP1, HSD17B7P2, GTF2H5, CCNE1, RASSF5, ATOH1, MB, RPL18A, SLCO4C1, MLF1, EIF5B, HDDC3, KRT32, DNAJC7, AOC2, MPZL1, LCE1B, ABHD14B, PDE7A, ICOSLG, CCNP,
ASS1, SLC41A3, XPOT, DPP10, INPP4A, FLAD1, GRIN2A, ABHD5, DENND10, FAM3D, KIAA1191, BTF3L4, GAD1, SORT1, RMND5A, YIF1B, TRPC3, ISG20, RAP2B, TFB1M, NUCKS1, PRKCI, FAIM, CHEK2, KLHL11,
TMEM147, CITED4, PDS5A, MED27, SIX2, PTCH1, PTGES2, DET1, NENF, CHRNE, PRPS2, SLC2A4, COLEC12, DLX5, GALNT17, UBTD2, PPP4R2, RPL7, SGO1, GPBP1L1, EPN2, ATP11B, AACS, YBX1, CTSS,
SAMD13, GPSM1, STAT5A, DYNLT1, SET, RAPGEF5, TGS1, FOXP2, MOGAT1, RSRC1, TUBA1A, MAP3K1, EGLN1, ANP32CP, TRIM2, ENTR1, CCT7, CHD7, TMEFF1, SETD5, CHODL, CHDH, GPR107, FBXO34, USP2,
SAT1, RPS27, SCAPER, UBA52, ALX1, LHX6, RNF2, CHAF1B, IGF1R, OR5AU1, GPHRB, MMACHC, LDLR, SNX30, GMPR, TSSC4, JUP, FETUB, ADGRA3, SETDB1, TTC21A, MEMO1, GON4L, TLCD4, NIPSNAP1,
MTCH1, ASB13, SKIL, TSC22D3, EIF3D, SMN1, SLC6A11, AK2, ZNF354A, GAS1, ENDOG, NFXL1, STAC, PLEKHO1, BCL9, CLASP2, AP2B1, STAU2, CKS1B, TSPAN6, GCNT2, ATP2B4, MRPL47, MMAB, YIPF4,
FIP1L1, CHCHD7, TMEM38A, BABAM2, DCUN1D4, RACK1, XRN1, PCDHB8, PRDX2, TSPAN18, SLC60A1, SHC4, OXNAD1, BEST4, ZNF302, DNAJC5, FABP7, RAD21, RASA1, BCL10, CDCA7L, RAVER2, PPP1R14A, PTPN4, PTPN9,
CHRNA7, ARHGEF2, CCDC59, BEX5, LATS1, NSUN7, TIMCC, SLC30A6, SUSD4, ACYP2, POLB, RPL24, RHOT1, FUBP3, ZNF707, HBP1, AARSD1, EIF2A, RPL23, ISCA1, RPL6, TOR1A, KLF7, PAK4, SLC25A36,
MTREX, IRF1, PIK3CA, IFNA2, SECTM1, ELOVL7, DYNC1LI1, ANAPC4, RPL32, PPP2R5E, PHACTR4, TCP1, LHFPL1, TMEM129, CSNK1E, ME2, EYA2, SHC2, LYSMD4, HACD3, CNTN4, CXXC1, ARPC5L, KIFC1, SLC45A4,
UNC50, ATP5MKP1, AXIN1, MCEE, KLHDC3, HNRNPL, GUF1, SUMO1, ATP5F1A, SH3BP5, MTBP, UTP6, LSM12, GPR146, ATP2C1, RPL10A, DOCK8, DNAJC14, INSC, VTCN1, HINT3, UQCRFS1, POLR2H, KIAA1958, SOCS7,
ATXN7L1, MTA3, GARNL3, CAMK1D, CDC42SE2, AKR1A1, APBA2, MBP, PRC1, SLC39A10, TBKBP1, VANGL2, THUMPD2, NOP53, RAPGEF4, EGR1, SNRPG, HSPB3, PCBP2, MYEOV, FDFT1, DISC1, SLC11A2, GAPVD1, FXYD6,
MLLT6, VPS25, RAB9B, YPEL5, SLC39A2, MRPL3, CCDC28A, RASGEF1B, DNTTIP2, CEP76, SEPTIN10, VTA1, RPN1, ETAA1, CYP26B1, RPL38, MAP3K9, PLB1, ID2, SLPI, MCAM, TBC1D24, TBC1D8B, FOXL1, RGPD8,
INSIG1, EXOC6B, SLC5A1, KRT19, ZNF439, ACLY, ZER1, STIM1, SPON1, HSP90AA1, PAPSS1, PDCD2, SUB1, OXR1, ASB7, NCAM1, JMJD4, LEFTY1, PIF1, ELOVL1, PLXDC2, TM4SF18, DBF4B, B3GAT1, IRS4,
ZNF496, OXSR1, AP1M2, DDHD2, ATP5MF, PFKFB2, NEK2, MUC13, CTTNBP2NL, SLC30A9, GIT1, ALDH1A3, PLLP, MAF1, ZNF677, DCAKD, DENND11, GATAD2B, MED18, BLM, RASA4, SLC44A3, CA8, ASB12, DMRT3,
PRKCQ, WEE1, SMYD5, ALOX5, SLFN13, SEMA5B, B4GALNT4, RASSF2, MORF4L2, PFKFB4, HES1, PHF2, LRRC37A2, H1-10, ZNF875, DNAH12, ZNF607, MICAL3, ZBED4, PA2G4, HSF1, NAP1L1, RPL4, MTMR12, PAIP1,
DOK6, PIK3IP1, EPRS1, MAPK8, ELAVL2, RNF150, R3HDM2, YEATS4, RCN2, PRELP, RNF41, PLD2, ACTL6A, TALDO1, ZNF521, HMGB3, SHANK3, CA9, DLX2, ST13, NFU1, SGCE, RGPD5, SRF, TTC27,
RPS3A, EIF1B, CCDC12, SENP2, EPM2A, LRRC20, BUB1, EEF1D, CLDN4, SCAMP2, RELCH, NR4A1, CECR2, SEC61B, MTMR14, KCNG3, TSGA10, ATP1B1, MGAT4B, SLCO3A1, BCR, RPL39, RPS2, DLX4, BCL2,
BRSK2, SNTB1, HYAL2, WDR43, GLB1L, ENSA, USP25, HGSNAT, ACP1, MPI, TMPRSS2, SLC15A2, SLC29A4, TMEM79, RFNG, ZNF462, ATP5MC2, TAF11, HOOK3, NUDT3, RANBP2, MRPL45, SMU1, IFRD1, TSC22D4,
FZD7, TNIP2, GRK6, GNPTAB, NSMCE3, TBC1D5, PMPCA, STRBP, MESP2, CBR3, POU2F1, H6PD, HP1BP3, NME2P1, CCDC3, FOSB, SLC26A7, ZNF501, PIP5KL1, SP7, DOC2A, RPS3, KIAA2013, KRTAP5-5, FOXJ3,
PTPRD, ACVR1B, IRAK1BP1, SNAPC5, RGPD4, MRPS2, SCPEP1, POLR2F, TLCD1, SLC2A12, CACNA1B, EGFL7, GOLGA2, SLC6A16, SCD5, VSNL1, IGSF10, BOP1, MSI1, ZNF7, ZFYVE27, CNNM1, MALL, CRISP2, KCNK5,
SMIM43, SNRPD1, POGK, SMAD2, NBR2, PI4KB, IMPDH2, LRRC27, ATPAF1, LAPTM4A, CS, RBSN, AZGP1, ZNF490, DPH2, CALML4, DPYSL3, SDHC, PFDN2, SEMA6D, CMTM8, SEPTIN3, HBS1L, TMCO6, TMEM41A,
GABBR1, E2F3, LRSAM1, ZFAND5, YOD1, NAXE, DSC3, CLPX, FAM53B, HELB, GINS4, ZNF711, NRP1, ZNF326, TXNL4A, TERF1, GOLGA7, GRAMD1C, CUTA, ZNF251, FBXW11, THYN1, MEX3C, KHDRBS1, SPSB4,
H2AC20, PTK7, RNF149, LEPR, PRKAR2B, FH, TOR1AIP1, CSK, SRBD1, EID2, F12, ARNT, PXDN, CCT6B, ESRRA, VKORC1L1, SFRP4, FOXK2, ANXA4, LRRFIP2, WNT10B, ZNF33B, RCCD1, KLRG1, TTC28,
MIF, USP43, CLN6, HADHA, ZBTB34, IDI1, GBP4, SF3B5, EPC2, KIF5C, PRPSAP1, GCC2, TBC1D13, SLC6A15, PPIH, SSB, UGT8, FLNB, MRPL36, SPRY3, OCEL1, NXT2, ADORA1, TCF4, ECEL1,
LTBP1, ZBED3, NFATC2, BARD1, CHI3L2, NTRK2, SLC4A4, CALCRL, SYN2, CLDN11, IPO13, LRRC37A, H3C14, AUH, UBE2Q1, PTP4A3, MAPK4, PTTG1, SLC24A1, SPTBN1, TIPRL, TMEM97, LGTN, ZNF700, ZBTB5,
CCT3, IGLV5-52, TMED3, DIAPH2, LAP3, MCCC1, ZFP2, RELL2, ZNF788P, CRHR1, BNIPL, SGF29, PPP1R2, NPTN, RPP14, RPL8, GALNT13, WDSUB1, KLHL7, RNF20, RPS28, FBXO10, ZMYM4, MARCHF5, ANKRD1,
ARHGEF9, NTN1, PCYT2, IL17RB, KLF6, MRPS22, PEBP1, PIM1, ZNF382, PCDHB2, RBPMS2, SLFN5, RGPD2, SLC25A39, VPS28, NOXA1, GDF1, TANC1, ZNF570, ABI2, BCCIP, ZIC2, RBM33, TMEM65, FAT2,
PSMD8, PGRMC1, HMCN2, PSME3, FBN3, GOLM2, NBPF8, PEX19, CLYBL, MYO6, SSNA1, LRRC56, ZNF585A, GNG4, FOXO3, OLFM4, CKS2, RPL23A, RAB11FIP1, ARMC8, RABL2A, POU4F1, NASP, KRT8P12, SLU7,
SLC44A1, GCNT3, SIGIRR, GBA1, IFNAR2, NSD3, PCNP, FOXN3, ACAA2, RNF144A, S100A11, PNRC1, NSL1, SEPHS1, BLOC1S1, LARGE2, RAB11FIP3, BAP1, NKX2-1, WDR27, PI4K2B, CHCHD6, CRTC2, OXGR1, ASH1L,
MXD4, ANAPC2, LBR, ERBIN, REEP2, CABYR, ANKIB1, TMEM51, SURF4, PPOX, ZNF124, FBXW9, ZDBF2, BDH2, TRAPPC3, DHX40, STAG3, FBXL14, RNF139, DUSP12, ZNF763, ZFP57, VASH2, DYNC2LI1, COLEC10,
TMEM128, CYYR1, WASF3, DNAJC17, LSM11, RPS20, TCEAL4, DUSP11, PRKAB1, LRRC8C, TARS2, STT3B, BRD10, NUDT17, ABL1, CDC20, KYAT3, ALMS1, ADORA2A, TOPBP1, ZNF644, NT5DC3, HSF2BP, BZW2, ZFP36,
DLX1, PPP1R15B, EMP1, MUTYH, TIGD5, PSMB3, RBPMS, INTS3, PCDHA1, LMBR1L, CEBPD, ZNF32, MARCHF2, SPR, POLR2D, ZCRB1, ATP8A2, SOCS5, CSPG5, SERTAD2, MACROH2A2, TMCC1, LIN37, NOTCH3, TNFSF10,
TBX1, MAP4, SMARCA4, PLXNB2, SLC10A4, ZNRF3, TMEM108, ZFP37, HOXD9, SPEG, HOXC11, MED12L, ANKS1A, GRHL2, GLYATL2, DHX8, MANEAL, FBXO17, HNRNPA0, ZNF136, TMPRSS3, ZDHHC9, TTLL7, ATP6V0A4, ALKBH7,
GKAP1, PACS2, LANCL1, XRCC6, NDUFB4, ZNF35, SSR2, CDC25C, ZNF451, CACHD1, RHEBL1, LSM14B, GABRB2, BCL2L13, TEX15, DTNB, RWDD3, RNF170, CASC3, AIG1, MERTK, PLCE1, RTN4IP1, PNMA6A, SEMA4G,
ZNF148, PPHLN1, PTPN18, ADAMTS13, MEX3B, YTHDF3, HIGD1A, PRKCE, DENND10P1, ZNF138, REXO4, HSPA1L, TRAIP, ZNF687, MBOAT1, DOCK1, NAGLU, NUP160, CBX7, BRD3, SFMBT1, RNF135, CBX1, WSCD2, FNBP1L,
RNF214, INPP5E, BCL7A, ATP6V0A1, EIF3H, STAT5B, TMEM125, HEPH, CRABP1, MAN2B1, PALS2, ZC3H6, PLA2G7, MRPL9, MED28, MYBL1, KIF2C, CABLES1, CCDC134, BMPR1A, HMGA1, AP2A2, PTPRU, DIP2B, METTL2B,
RBBP5, DNASE2, SNTG2, EIF4EBP1, UBE2G1, RAB4A, GABARAP, RGPD1, ERC2, TOR3A, NEFL, TRPM8, KHDC4, ABHD2, APBB1, AMY2A, LRRC42, LMTK2, ARRDC3, DPP8, LARS1, JPH1, LRRC8A, MACROD1, SLC6A17,
PCGF5, GLI4, TXNL1, COL27A1, NBPF15, MAP2K7, MRPL22, PAM, HDAC2, XPO5, QPRT, MRPL10, MKX, SUPT3H, BTF3, CDKN2A, LSM3, ALOX15, ZNF93, ESCO1, OLIG2, KRTAP5-6, EIF3E, RPS7, GRID1,
DCTN2, PALM, SUCLG1, RAB11FIP5, DIRAS3, CCNC, QSOX2, DSG3, TGM5, POLR3C, PYCR2, PIGW, ZIC1, NXPH4, PLD1, IER2, EWSR1, TLK2, MIER1, WDR70, MAPT, RLF, KRT80, EBPL, MRPL14,
CIB1, HNRNPA1, ZNF774, RPL21, UBTF, PSENEN, RPS11, CPEB1, TMEM61, VPS13A, CYC1, RNPS1, GPLD1, SMC5, ANKRD13B, DENND4A, RUNX1, MRPS10, TCN1, NDUFS2, SLC2A6, ELF2, AMY1A, AMY2B, GLRX3,
TULP4, NUP188, GATD1, MYH9, RPS9, ZBTB35, ADNP2, NIBAN2, OSBPL1A, ZNF358, TBC1D3B, RNMT, DPY19L3, NT5DC2, TOX2, ZWILCH, FZD1, GCDH, CARM1, PYCR3, WIPI1, PYGO2, ATP5F1B, TEX261, MUC15,
RAB12, CKMT2, DCHS1, ZNF692, NEIL1, CHSY1, GPR63, TMEM115, COLEC11, TIGD2, RPL37A, SBK1, YTHDC1, RPIA, SDHAF3, DCP1A, SNRPE, CMTM6, PSMB1, DBNDD2, MRPL44, ZNF169, GLO1, SAMD12, KRAS,
CYP2R1, ITPKB, ZC3H11A, ULBP1, ZNF680, IWS1, CREB3L2, CCDC66, TBX20, PRRG3, USP13, RRAS2, CHRFAM7A, TBC1D4, STX7, USP42, THOC1, PLEKHH3, GHDC, EXTL3, FXYD5, PABPC1, ATG10, TTLL13, IFNGR1,
KIAA1328, RPL19, SMCHD1, ASNS, THOC7, HMBOX1, NAGK, RBPJ, ALDH9A1, KCNMB4, NUTF2, MRPL2, LRRC40, PPIE, AMMECR1L, ZNF107, DGCR6, TLK1, EIF3CL, VAPA, EXOSC9, BCL6, ZNF502, ZNF561, AFG3L2,
ZNF26, PKD1, TSC1, LGI2, WDR82P1, OSGIN2, RAB11A, OLAH, GJB6, MDC1, HACL1, PRSS16, TUT4, FBXL20, SPRR2F, TRAF3IP2, FKBP15, DYRK2, FZD3, ACTR3, CYRIA, ERMAP, CDKN2B, TXN, PFKFB3,
RIPK4, APOE, MORN3, METTL4, ZNF658B, SLC15A4, GTPBP2, ARHGEF17, TEX10, ZRANB3, CTDP1, SLC13A3, SP3, TSPAN2, FANCC, ZNF69, ODAD4, GPR156, TMEM38B, TJAP1, PUF60, RAP1B, SNRPC, PHF7, PRPF40A,
SH3BP5L, MARCKSL1, UQCRB, RPL37, SAV1, ZNF266, HLTF, VGLL1, KRT39, EPS15, MARCHF8, BTBD8, JMJD1C, CCDC43, PECR, CHMP5, EPB41L5, ZNF165, CIZ1, OTUD3, ZNF546, RPL26, DPH3, GPC2, ANK3,
UBE2D1, CCL2, SNX2, PPFIA4, TBC1D3, LTBP4, RC3H1, CTHRC1, BEX4, ACBD7, ANGPT1, KIF2A, OBSCN, FAF1, NAP1L3, OXSM, SOS1, GAB2, ZNF740, DDX41, KCTD20, ZFYVE9, ARL5A, MCOLN2, TSPAN17,
GPC3, TMOD2, MAP3K4, TUBA1B, MTMR8, ZNF300, MRPS5, GLI2, FCHSD2, EIF2AK3, EDN1, CTDSPL2, TLX3, ARL9, CLDN7, PHF20L1, CCDC112, ZNF623, TOMM7, TPR, LMNA, RASGRF2, APOOL, PCGF2, ZNF33A,
BRPF1, UPK1A, RPP25, MTRF1L, AMIGO1, TTC33, SMC1B, ANKRD36, ARHGAP22, PDCD10, FAM131A, FURIN, FUT9, PSMD4, PRELID1, STX18, CCNG1, RAB20, SGMS1, MCM7, EIF3F, CDC42, SNX4, ATP5PB, H1-4,
MIB1, MAPKAPK5, JOSD1, NEURL2, DCDC2, LGALS9, PPP6C, OR8G1, HMGCLL1, KRT15, TMEM131, GCN1, HDHD5, PRKX, SEC11C, SOD2, SLC25A12, ANKRD6, MUC3A, ZNF25, ALG10B, PRDX6, RAB2A, USP14, SIM2,
PARG, RBM18, IL12A, EIF4ENIF1, ECPAS, ADAM9, RHOXF2, SP4, IKZF2, FIS1, LRRC14, ATP6V1C2, MCF2L2, BPHL, HFE, AGL, NF1, SDK2, MPPE1, MAGED4B, MED8, MRPL42, AIFM1, GDPD1, SAMD1,
LRP12, RBBP4, CA13, MT1X, DAPK2, CDK5RAP2, ZNF177, SLC4A1AP, SON, PLEKHA2, OTUD4, SMARCC2, PDGFD, COMMD7, ZNF207, ACACA, DENND4B, RETREG3, TSC22D2, FLOT2, YBX2, EIF3J, SUMO2, DHX32, ZBTB41,
NARS1, GOT1, CCNJ, RPL30, SEPTIN5, MYD88, SCAMP3, GGNBP2, ZNF74, CEP192, PRSS22, LRRC37B, WNK2, EIF2S2, IGLV2-23, GPT2, TBC1D12, SLC25A33, PIGN, BOLA3, RPS6KL1, NUP98, GTF3C2, EZH1, ARID5A,
ZNF250, OR13C9, ONECUT2, PBX1, SLC43A3, ZNF57, MRPL49, ZMIZ2, FAM117A, RNF38, NDC80, CEP350, BOLA1, MKRN1, LIPH, FRAT1, GSN, MLLT1, PPP2R5C, AHSA2P, CHAC2, FZD2, ACTR8, ILF3, HNRNPU,
CD24, KIF15, ADAM19, OR10G2, DYNC1I2, PTP4A2, MARS2, TGIF2, DCD, NIBAN1, RFT1, SVOPL, EPB41L4B, PPP2R5A, HSPBAP1, RAB3IP, MTG1, MRPS18A, AUP1, MAFF, HIVEP2, TYRO3, IMPA2, RRS1, CABLES2,
DNM2, OTULINL, DMAP1, RHBDL2, ZBTB39, FAM53C, NIT1, LTA4H, PITPNA, SLBP, TMEM68, SLC16A10, CSDE1, NUP43, CACNB3, EPHA10, USP18, COG2, OLA1, GDPD5, UNK, VLDLR, LALBA, COIL, CSTF2,
TMEM88, SLC25A26, FUT3, ZDHHC13, ZIC4, LRRC8D, PPARA, GNL3, RBM27, TRAK1, DDX20, FAAH, ZCWPW1, PSIP1, KLF9, ANTXR1, AGPAT4, MCM4, RRP9, TRAP1, SPINT2, TMC6, MGST2, C1QL4, ZNF16,
TGFB2, PMAIP1, LXN, CORO2B, MUC8, RCC1, PSMA4, CRABP2, DTNA, ZBTB43, PEX5, ZNF648, MTSS1, CDX2, AP1S1, MAML2, RAPGEF1, TBC1D15, ARHGAP8, CHST10, ANKRD16, SH3GLB1, PEX3, B4GALT5, PTPRS,
MTAP, SIAH1, GLDC, PBXIP1, NUF2, FBXO22, ARL11, MARK2, B3GNT5, SLC25A45, IGF2BP2, GPRC5B, CLDN3, SESTD1, CARHSP1, PEA15, TRPV6, ITGB8, ZNF793, OTX1, RPL13A, MGMT, RABL2B, SETD6, ARL8B,
ZDHHC20, GPR37, COPS7B, ZBTB9, FRS3, RPL26L1, SPTAN1, ELAC1, PRELID3A, ZC3H15, GBA3, CHMP2B, SIRAL2, CAMKK2, CYFIP2, LINGO1, HMGN4, BTBD1, IVNS1ABP, CAPZA2, SNAPC3, KRTAP9-2, ZNF426, RPS19, NRBP2,
ENPP4, ZNF506, ZNF738, ANXA2, TMEM69, MAPRE2, RNF123, GPAT4, USP41P, TDG, NDUFS5, H2BC9, RNF145, PCTP, ST14, NAV2, WDR33, GNB4, PAICS, RIOK3, GSR, TRIM65, METTL5, BTBD2, ZFP36L1,
CTDSP2, VAMP4, TOP2B, NEO1, CCDC26, PAFAH1B2, TXN2, RTN4R, SCRIB, PILRB, STAT3, TBC1D16, ATF4, MCOLN3, POLG, STX6, SETMAR, DUT, POLR2J, DDX31, RHEB, PPM1G, TBC1D14, KRT7, FABP5,
ZNF142, RASSF4, PPP2R3A, CCDC71, RALBP1, ADSS2, RAD17, MRPL23, ATXN7L2, TMEM101, UBE2J1, HCN3, PARP6, TTC9B, RBM34, DMKN, SNAI1, P2RY1, POMT1, CAPN1, PGM2L1, RASSF6, UNC45A, TSFM, HEATR1,
TMEM33, PRPF40B, ELOA3BP, POLR1B, KRT8, ATP6V0A2, NARF, TBC1D8, ADAM17, PKN1, PAQR8, PERP, F2RL1, PHF3, KPNA2, SPG21, TTK, ZNF236, CCNL1, NNT, AATF, ENAH, RPS24, ORAI2, UBP1,
SGPP2, SNN, ZSCAN16, NDUFA7, MED24, WNT2B, RAB13, MCFD2, RPS25, KRTAP9-8, DDX52, HEXD, MXD1, SRFBP1, MORC3, CLDN1, CELSR3, TMEM54, SNRPN, TOB2, FAU, TMEM120B, ELP2, STMN1, SFT2D3,
ERBB3, MGAT4A

Low expression (2896):
STARD3, PASK, KPTN, ADRB3, VAMP3, CSRP1, OR4C6, TBC1D20, TAS1R1, GBF1, LYPD4, ATP1A4, FGF6, DCTN3, GRM3, ILKAP, CFTR, LTB4R2, ABCB8, IGSF11, HS3ST5, PADI4, OVCH2, SLC22A14, KLKB1,
MASP2, LTB4R, CYB5A, COPS9, PRG4, GC, TM9SF1, GNMT, PHF21B, OR2F2, GAL3ST1, NTRK1, APOL5, RBCK1, CRYGS, DDX4, IL12B, GMPR2, SORBS3, FZR1, TCAP, ALOX5AP, OPRPN, KRTAP3-2, UBE2U,
TNR, LCAT, DDX3Y, CEBPE, PRF1, HK3, MORC1, NT5C1B, IL23R, HABP2, ADH7, B9D2, SPACA3, IPO4, CLCN1, SFTPC, NUP210L, DYDC1, EPS8L3, CAMK2A, LHX8, IL18RAP, PPP1R7, TMPRSS11D, OSBPL7,
CYP46A1, IMPG1, SMC1A, CALML3, TSPOAP1, GABRG1, ABCB1, TLL2, NPSR1, LILRA5, PTCRA, VSTM2A, CPA5, ITLN2, TBX4, SHH, MPDU1, PAX2, SAMM50, CPA1, FOLR2, GUCA2A, TEX11, BTNL2, BCAN,
SLC13A4, ONECUT1, FOXR2, SPIN2A, HAVCR1, SLC26A3, ADIG, ZCCHC3, SGCZ, ARAF, CLRN1, SPATA1, PNPLA1, KCNK17, ITGA10, CRIP3, MYL7, DPPA2, SLC12A4, C1QC, TBR1, LSAMP, NMUR2, CCR1, ROM1,
ARG1, ZNF446, TPPP, MYOM2, VCAM1, SH3TC1, SORCS3, ASB1, PKD1L1, AMBP, CILP, ANKMY1, PDLIM2, TM4SF20, CCKBR, DNAH3, TNFSF14, TLR8, WNT9B, ENAM, EGR3, INE1, MYO1A, STMN2, PSME1,
KCNH6, LRP2BP, NEB, CYP1A2, OFCC1, CPA2, CSF3R, GJB1, TBXAS1, ITPA, SLC22A2, DAZL, GRIA1, XPA, SYT4, TIMP4, ZNF804A, OTOS, GNAT1, TBPL2, NOS1, JAKMIP2, TCHH, OR2W5, ZBTB17

Set: HCC1599
disease: primary ductal carcinoma (Cell Line Ontology, CLO_0003641)
